ANGPT4 (Homo sapiens): relations recorded in curated interaction databases

ANGPT4 interacts with ANGPT1 (BioGRID) [PMID 33961781]; BBLN (BioGRID) [PMID 33961781]; BLOC1S2 (BioGRID) [PMID 33961781]; CCDC136 (BioGRID) [PMID 33961781]; CCDC138 (BioGRID) [PMID 33961781]; CEP170 (BioGRID) [PMID 33961781]; CEP63 (BioGRID) [PMID 33961781]; DTNBP1 (BioGRID) [PMID 33961781]; EDEM2 (BioGRID) [PMID 33961781]; EXOC7 (BioGRID) [PMID 33961781]; EXTL3 (BioGRID) [PMID 33961781]; FKBP14 (BioGRID) [PMID 33961781]; GMNN (BioGRID) [PMID 33961781]; IFFO1 (BioGRID) [PMID 33961781]; IKBIP (BioGRID) [PMID 33961781]; KIF4A (BioGRID) [PMID 33961781]; KNSTRN (BioGRID) [PMID 33961781]; LAMB1 (BioGRID) [PMID 33961781]; LAMC1 (BioGRID) [PMID 33961781]; NDC80 (BioGRID) [PMID 33961781]; NID1 (BioGRID) [PMID 33961781]; NUCB2 (BioGRID) [PMID 33961781]; POTEF (BioGRID) [PMID 33961781]; PPT2 (BioGRID) [PMID 33961781]; RHOU (BioGRID) [PMID 26598620].
ANGPT4 interacts with RNF40 (BioGRID) [PMID 33961781]; SNAPIN (BioGRID) [PMID 33961781]; TBKBP1 (BioGRID) [PMID 33961781]; TEK (BIND/IntAct/BioGRID/HPRD) [PMID 10051567, 15542434, 20708158]; TIE1 (BioGRID) [PMID 10051567]; TOR3A (BioGRID) [PMID 33961781]; ZC4H2 (BioGRID) [PMID 33961781].